Set: regulation of mitotic metaphase/anaphase transition
Species: Homo sapiens
Database: Harmonizome dataset GO Biological Process Annotations
Description: Any process that modulates the frequency, rate or extent of the onset of anaphase (chromosome movement) in the mitotic cell cycle. (Gene Ontology, GO_0030071)
Link: http://amigo.geneontology.org/amigo/term/GO:0030071
Set type: biological process
Association: gene-biological process associations from curated gene annotations
Measurement: association by literature curation

Genes (44):
MAD2L2, CSNK2A2, SMC5, PLK1, KLHL22, UBE2D1, DLGAP5, STIL, BUB3, BUB1B, RB1, NEK6, CDC16, CDC26, MAD1L1, TPR, BUB1, ZNF207, CDC23, ATM, UBE2E1, APC, CENPF, CDC20, UBE2C,
ANAPC7, MAD2L1, CUL3, CDC6, ANAPC1, ANAPC10, TEX14, ANAPC5, ANAPC4, TTK, PSMG2, CENPE, PTEN, ANAPC2, NSMCE2, ESPL1, CDC27, CSNK2A1, ANAPC11
